Organism: Xenopus laevis
Source: Alliance of Genome Resources disease annotations
Evidence codes: IEA electronic annotation

Associated genes (5):
- anxa7.S (annexin A7 S homeolog): marker via orthology, IEA based on ANXA7 (Hsa)
- xrcc1.L (X-ray repair complementing defective repair in Chinese hamster cells 1 L homeolog): marker via orthology, IEA based on XRCC1 (Hsa)
- anxa7.L (annexin A7 L homeolog): marker via orthology, IEA based on ANXA7 (Hsa)
- chaf1b.L (chromatin assembly factor 1 subunit B L homeolog): marker via orthology, IEA based on CHAF1B (Hsa)
- xrcc1.S (X-ray repair complementing defective repair in Chinese hamster cells 1 S homeolog): marker via orthology, IEA based on XRCC1 (Hsa)

Further genes annotated to more specific terms (65):
- cast.L (calpastatin L homeolog)
- lta.S (lymphotoxin alpha S homeolog)
- ifng.L (interferon gamma L homeolog)
- fgf10.L (fibroblast growth factor 10 L homeolog)
- nefl.S (neurofilament light chain S homeolog)
- ca2.S (carbonic anhydrase 2 S homeolog)
- vim.2.L (vimentin, gene 2 L homeolog)
- muc5ac.S (mucin 5AC, oligomeric mucus/gel-forming S homeolog)
- mtus1.S (microtubule associated scaffold protein 1 S homeolog)
- hnrnph1.L (heterogeneous nuclear ribonucleoprotein H1 L homeolog)
- cyp1a1.S (cytochrome P450 family 1 subfamily A member 1 S homeolog)
- hnrnph1.S (heterogeneous nuclear ribonucleoprotein H1 S homeolog)
- tnf.L (tumor necrosis factor L homeolog)
- ctla4.L (cytotoxic T-lymphocyte associated protein 4 L homeolog)
- muc5ac.L (mucin 5AC, oligomeric mucus/gel-forming L homeolog)
- crp.4.L (C-reactive protein, pentraxin-related, gene 4 L homeolog)
- uchl1.L (ubiquitin C-terminal hydrolase L1 L homeolog)
- ca1.L (carbonic anhydrase I L homeolog)
- il6.L (interleukin 6 L homeolog)
- vim.L (vimentin L homeolog)
- mtus1.L (microtubule associated scaffold protein 1 L homeolog)
- fgf10.S (fibroblast growth factor 10 S homeolog)
- apoe.S (apolipoprotein E S homeolog)
- mmp9.2.S (matrix metallopeptidase 9 gene 2 S homeolog)
- ptpn22.L (protein tyrosine phosphatase non-receptor type 22 L homeolog)
- selp.S (selectin P S homeolog)
- il10.S (interleukin 10 S homeolog)
- uchl1.S (ubiquitin C-terminal hydrolase L1 S homeolog)
- txlna.S (taxilin alpha S homeolog)
- gdnf.L (glial cell derived neurotrophic factor L homeolog)
- kdr.L (kinase insert domain receptor L homeolog)
- ctla4.S (cytotoxic T-lymphocyte associated protein 4 S homeolog)
- crp.2.L (C-reactive protein, pentraxin-related, gene 2 L homeolog)
- ifng.S (interferon gamma S homeolog)
- cast.S (calpastatin S homeolog)
- txlna.L (taxilin alpha L homeolog)
- ptgs1.S (prostaglandin-endoperoxide synthase 1 S homeolog)
- il10.L (interleukin 10 L homeolog)
- stat4.L (signal transducer and activator of transcription 4 L homeolog)
- fas.S (Fas cell surface death receptor S homeolog)
- il6.S (interleukin 6 S homeolog)
- cd40lg.S (CD40 ligand (TNF superfamily, member 5, hyper-IgM syndrome) S homeolog)
- bdnf.S (brain-derived neurotrophic factor S homeolog)
- il18.S (interleukin 18 gene 1 S homeolog)
- lta.L (lymphotoxin alpha L homeolog)
- selp.L (selectin P L homeolog)
- crp.2.S (C-reactive protein, pentraxin-related, gene 2 S homeolog)
- plag1.L (PLAG1 zinc finger L homeolog)
- kdr.S (kinase insert domain receptor S homeolog)
- mmp9.2.L (matrix metallopeptidase 9 gene 2 L homeolog)
- ca2.L (carbonic anhydrase 2 L homeolog)
- cyp1a1.L (cytochrome P450 family 1 subfamily A member 1 L homeolog)
- gdnf.S (glial cell derived neurotrophic factor S homeolog)
- cldn10.L (claudin 10 L homeolog)
- cd40lg.L (CD40 ligand (TNF superfamily, member 5, hyper-IgM syndrome) L homeolog)
- apoe.L (apolipoprotein E L homeolog)
- vim.S (vimentin S homeolog)
- il18.L (interleukin 18 gene 1 L homeolog)
- plag1.S (PLAG1 zinc finger S homeolog)
- crp.L (C-reactive protein, pentraxin-related L homeolog)
- mmp9.S (matrix metallopeptidase 9 gene 1 S homeolog)
- mmp3.L (matrix metallopeptidase 3 L homeolog)
- tnf.S (tumor necrosis factor S homeolog)
- bdnf.L (brain-derived neurotrophic factor L homeolog)
- nefl.L (neurofilament light chain L homeolog)

Disease: salivary gland disease
A mouth disease located in the salivary gland.
Identifier: DOID:10854
Synonyms: non-neoplastic salivary gland disease; salivary gland diseases
Parent terms: is a mouth disease
Child terms with annotated genes: aplasia of lacrimal and salivary glands (2); Salivary Gland Neoplasms (9); Xerostomia (54)
